# FBXO34

Organism: Homo sapiens
Source: Harmonizome dataset Pathway Commons Protein-Protein Interactions
Set type: interacting protein
Association: protein-protein associations from low-throughput or high-throughput protein-protein interaction data
Measurement: association by data aggregation

F-box protein 34. Members of the F-box protein family, such as FBXO34, are characterized by an approximately 40-amino acid F-box motif. SCF complexes, formed by SKP1 (MIM 601434), cullin (see CUL1; MIM 603134), and F-box proteins, act as protein-ubiquitin ligases. F-box proteins interact with SKP1 through the F box, and they interact with ubiquitination targets through other protein interaction domains (Jin et al., 2004 [PubMed 15520277]).[supplied by OMIM, Mar 2008] (NCBI Entrez Gene Database, 55030)

Genes (8):
- HSP90AA1 (heat shock protein 90 alpha family class A member 1)
- SMAD4 (SMAD family member 4)
- TGFBR2 (transforming growth factor beta receptor 2)
- CUL1 (cullin 1)
- TGFBR1 (transforming growth factor beta receptor 1)
- UBC (ubiquitin C)
- SKP1 (S-phase kinase associated protein 1)
- HSP90AB1 (heat shock protein 90 alpha family class B member 1)

Link: http://www.ncbi.nlm.nih.gov/gene/55030
